Organism: Homo sapiens
Source: Enrichr library lncHUB lncRNA Co-Expression
Set type: genes whose expression correlates most with the named gene across public RNA-seq samples
Resource: https://amp.pharm.mssm.edu/lnchub/

Genes (100):
- ADAT2 (adenosine deaminase tRNA specific 2)
- AGO2 (argonaute RISC catalytic component 2)
- AKAP11 (A-kinase anchoring protein 11)
- ANKRD61 (ankyrin repeat domain 61)
- ARL13A (ARF like GTPase 13A)
- ARL5B (ARF like GTPase 5B)
- AVL9 (AVL9 cell migration associated)
- BOLL (boule RNA binding protein)
- BRCA2 (BRCA2 DNA repair associated)
- C5orf63 (chromosome 5 open reading frame 63)
- C8orf74 (chromosome 8 open reading frame 74)
- CCDC122 (coiled-coil domain containing 122)
- CD200R1L (CD200 receptor 1 like)
- CLDN20 (claudin 20)
- CXCL5 (C-X-C motif chemokine ligand 5)
- DCP1A (decapping mRNA 1A)
- DGKH (diacylglycerol kinase eta)
- DIP2C-AS1 (DIP2C antisense RNA 1)
- DLEU7 (deleted in lymphocytic leukemia 7)
- DUSP18 (dual specificity phosphatase 18)
- FAM133B (family with sequence similarity 133 member B)
- FRYL (FRY like transcription coactivator)
- FSIP2 (fibrous sheath interacting protein 2)
- GAN (gigaxonin)
- GATAD1 (GATA zinc finger domain containing 1)
- GCC2 (GRIP and coiled-coil domain containing 2)
- GCNT7 (glucosaminyl (N-acetyl) transferase family member 7)
- GPR52 (G protein-coupled receptor 52)
- GPR82 (G protein-coupled receptor 82)
- HYCC2 (hyccin PI4KA lipid kinase complex subunit 2)
- INO80D (INO80 complex subunit D)
- INTS6 (integrator complex subunit 6)
- KCNRG (potassium channel regulator)
- KDM7A (lysine demethylase 7A)
- KLF5 (KLF transcription factor 5)
- KRIT1 (KRIT1 ankyrin repeat containing)
- LCOR (ligand dependent nuclear receptor corepressor)
- LDHAL6B (lactate dehydrogenase A like 6B)
- LPP (LIM domain containing preferred translocation partner in lipoma)
- LRTM3 (leucine rich repeat transmembrane protein 3)
- MGAM2 (maltase-glucoamylase 2 (putative))
- MUC13 (mucin 13, cell surface associated)
- MUC3A (mucin 3A, cell surface associated)
- N4BP2L2 (NEDD4 binding protein 2 like 2)
- NCR3LG1 (natural killer cell cytotoxicity receptor 3 ligand 1)
- NEBL (nebulette)
- NFAT5 (nuclear factor of activated T cells 5)
- NHLRC2 (NHL repeat containing 2)
- NUFIP2 (nuclear FMR1 interacting protein 2)
- OCLM
- OR2D3 (olfactory receptor family 2 subfamily D member 3)
- PBOV1 (prostate and breast cancer overexpressed 1)
- PDX1 (pancreatic and duodenal homeobox 1)
- PHF14 (PHD finger protein 14)
- PLCB4 (phospholipase C beta 4)
- PLEKHA3 (pleckstrin homology domain containing A3)
- POF1B (POF1B actin binding protein)
- POU2F1 (POU class 2 homeobox 1)
- POU5F2 (POU domain class 5, transcription factor 2)
- PRELID2 (PRELI domain containing 2)
- PROSER1 (proline and serine rich 1)
- PRRC2C (proline rich coiled-coil 2C)
- PRSS48 (serine protease 48)
- PRSS51 (serine protease 51)
- PTBP3 (polypyrimidine tract binding protein 3)
- PUS7L (pseudouridine synthase 7 like)
- RBM26 (RNA binding motif protein 26)
- RBM41 (RNA binding motif protein 41)
- RBM48 (RNA binding motif protein 48)
- ROCK2 (Rho associated coiled-coil containing protein kinase 2)
- SCML1 (Scm polycomb group protein like 1)
- SHPRH (SNF2 histone linker PHD RING helicase)
- SLC60A2 (solute carrier family 60 member 2)
- SLC9C1 (solute carrier family 9 member C1)
- SPACA4 (sperm acrosome associated 4)
- SPDYE1 (speedy/RINGO cell cycle regulator family member E1)
- SPDYE16 (speedy/RINGO cell cycle regulator family member E16)
- SPDYE5 (speedy/RINGO cell cycle regulator family member E5)
- SUGT1 (SGT1 assembly cochaperone of MIS12 kinetochore complex)
- TAS2R13 (taste 2 receptor member 13)
- TAS2R19 (taste 2 receptor member 19)
- TAS2R3 (taste 2 receptor member 3)
- TAS2R30 (taste 2 receptor member 30)
- TAS2R4 (taste 2 receptor member 4)
- TAS2R50 (taste 2 receptor member 50)
- TCF7L2 (transcription factor 7 like 2)
- THOC2 (THO complex subunit 2)
- TRIM13 (tripartite motif containing 13)
- TYW5 (tRNA-yW synthesizing protein 5)
- UBE3D (ubiquitin protein ligase E3D)
- USP37 (ubiquitin specific peptidase 37)
- USP45 (ubiquitin specific peptidase 45)
- VPS13A (vacuolar protein sorting 13 homolog A)
- VPS36 (vacuolar protein sorting 36 homolog)
- XPO4 (exportin 4)
- ZBTB7A (zinc finger and BTB domain containing 7A)
- ZC3H12B (zinc finger CCCH-type containing 12B)
- ZDHHC20 (zDHHC palmitoyltransferase 20)
- ZMYM2 (zinc finger MYM-type containing 2)
- ZNF326 (zinc finger protein 326)

Gene list: LINC02254
